# GO0007613 memory

Organism: Mus musculus
Source: miEAA, miRWalk GO mature

microRNAs (38):
- mmu-let-7b-5p
- mmu-miR-101a-3p
- mmu-miR-122-5p
- mmu-miR-124-3p
- mmu-miR-125b-5p
- mmu-mir-132
- mmu-miR-132-3p
- mmu-miR-136-5p
- mmu-miR-149-5p
- mmu-miR-15a-5p
- mmu-miR-16-5p
- mmu-miR-17-5p
- mmu-miR-181a-5p
- mmu-miR-18a-5p
- mmu-miR-199a-3p
- mmu-miR-19b-3p
- mmu-miR-1a-3p
- mmu-miR-205-5p
- mmu-miR-20a-5p
- mmu-miR-214-3p
- mmu-miR-216a-5p
- mmu-miR-217-5p
- mmu-miR-21a-5p
- mmu-miR-223-3p
- mmu-miR-24-3p
- mmu-miR-26a-5p
- mmu-miR-297a-5p
- mmu-miR-301b-3p
- mmu-miR-30e-5p
- mmu-miR-324-3p
- mmu-miR-340-5p
- mmu-miR-34b-5p
- mmu-miR-362-5p
- mmu-miR-425-5p
- mmu-miR-486a-5p
- mmu-miR-758-3p
- mmu-miR-7b-5p
- mmu-miR-9-5p
